# SLC2A1-DT (SLC2A1 divergent transcript)

Organism: Homo sapiens
Source: LncTarD

Negatively regulated targets (1):
- miR-508-5p: Lung adenocarcinoma, sponge, cell proliferation(-); PMID 33580997
